GO term: NF-kappaB p50/p65 complex
Species: Canis lupus familiaris
Database: Gene Ontology annotations
Description: A heterodimer of NF-kappa B p50 and p65 subunits.
Identifier: GO:0035525
Synonyms: NF-kappa B1/p65 complex; NF-kappa B1/RelA complex; NF-kappa p50/RelA complex
Parent terms: is a NF-kappaB complex
Aspect: cellular component
Evidence codes: IBA biological aspect of ancestor; IEA electronic annotation

Genes annotated directly (2):
- NFKB1 (nuclear factor kappa B subunit 1): part of, IEA
- RELA (RELA proto-oncogene, NF-kB subunit): part of, IBA; IEA
